GO term: insulin-like growth factor ternary complex
Species: Bos taurus
Database: Gene Ontology annotations
Description: A complex of three proteins, which in animals is approximately 150kDa and consists of the insulin-like growth factor (IGF), the insulin-like growth factor binding protein-3 (IGFBP-3), or -5 (IGFBP-5) and an acid-labile subunit (ALS). The complex plays a role in growth and development.
Identifier: GO:0042567
Synonyms: IGF ternary complex
Parent terms: is a insulin-like growth factor binding protein complex
Aspect: cellular component
Evidence codes: IEA electronic annotation

Genes annotated directly: part of, IEA (4):
IGF1 IGFALS IGFBP3 IGFBP5
